ovarian endometrial cancer
Homo sapiens, Rat Genome Database disease ontology annotations

An ovary epithelial cancer that has material basis in the endometrium and is located in the ovary.

Identifier: DOID:6212
Synonyms: endometrioid neoplasm of ovary; malignant ovarian endometrioid tumor; ovarian endometrioid neoplasm
Parent terms: is a ovary epithelial cancer; is a female reproductive endometrioid cancer
Evidence codes: IAGP association of genotype and phenotype

Genes annotated directly (1):
- ARHGEF10L (Rho guanine nucleotide exchange factor 10 like): susceptibility, IAGP PMID:29979793
